Set: Familial episodic pain syndrome with predominantly lower limb involvement ORPHA:391392
Species: Homo sapiens
Database: Enrichr library Orphanet Augmented 2021
Set type: genes associated with a disease
Resource: http://www.orphadata.org/

Genes (101):
- FRRS1L (ferric chelate reductase 1 like)
- KPNA5 (karyopherin subunit alpha 5)
- ZNF493 (zinc finger protein 493)
- LRRC36 (leucine rich repeat containing 36)
- EGFEM1P (EGF like and EMI domain containing 1, pseudogene)
- FAM74A4 (family with sequence similarity 74 member A4)
- RRN3P1 (RRN3 pseudogene 1)
- MYO15A (myosin XVA)
- ZNF431 (zinc finger protein 431)
- USHBP1 (USH1 protein network component harmonin binding protein 1)
- DCX (doublecortin)
- PCDH11X (protocadherin 11 X-linked)
- ZKSCAN3 (zinc finger with KRAB and SCAN domains 3)
- PRND (prion like protein doppel)
- HIF3A (hypoxia inducible factor 3 subunit alpha)
- ZNF793 (zinc finger protein 793)
- ASB3 (ankyrin repeat and SOCS box containing 3)
- ZNF397 (zinc finger protein 397)
- TVP23A (trans-golgi network vesicle protein 23 homolog A)
- AGBL4 (AGBL carboxypeptidase 4)
- FTO (FTO alpha-ketoglutarate dependent dioxygenase)
- ZNF554 (zinc finger protein 554)
- AGO3 (argonaute RISC catalytic component 3)
- LRIG2 (leucine rich repeats and immunoglobulin like domains 2)
- SLC4A5 (solute carrier family 4 member 5)
- CCDC180 (coiled-coil domain containing 180)
- GFRAL (GDNF family receptor alpha like)
- PCDH11Y (protocadherin 11 Y-linked)
- ZSCAN30 (zinc finger and SCAN domain containing 30)
- ASTN2 (astrotactin 2)
- GTF2IRD2 (GTF2I repeat domain containing 2)
- ZNF660 (zinc finger protein 660)
- TMEM212 (transmembrane protein 212)
- ADAMTSL3 (ADAMTS like 3)
- ZNF347 (zinc finger protein 347)
- TERB1 (telomere repeat binding bouquet formation protein 1)
- STARD9 (StAR related lipid transfer domain containing 9)
- AC110926
- ZNF382 (zinc finger protein 382)
- CARF (calcium responsive transcription factor)
- ICA1L (islet cell autoantigen 1 like)
- NEK5 (NIMA related kinase 5)
- TCF23 (transcription factor 23)
- ZFP14 (ZFP14 zinc finger protein)
- TRMT9B (tRNA methyltransferase 9B (putative))
- PCDHA4 (protocadherin alpha 4)
- LRRD1 (leucine rich repeats and death domain containing 1)
- TPH1 (tryptophan hydroxylase 1)
- DCDC1 (doublecortin domain containing 1)
- CD300LG (CD300 molecule like family member g)
- ZNF891 (zinc finger protein 891)
- OR7D2 (olfactory receptor family 7 subfamily D member 2)
- WDPCP (WD repeat containing planar cell polarity effector)
- ATP9B (ATPase phospholipid transporting 9B)
- ZNF570 (zinc finger protein 570)
- GOLGA8R (golgin A8 family member R)
- LRCH3 (leucine rich repeats and calponin homology domain containing 3)
- KCTD19 (potassium channel tetramerization domain containing 19)
- HERC2P9 (HERC2 pseudogene 9)
- KIAA1328 (KIAA1328)
- CFAP54 (cilia and flagella associated protein 54)
- ZNF345 (zinc finger protein 345)
- ZNF117 (zinc finger protein 117)
- DZANK1 (double zinc ribbon and ankyrin repeat domains 1)
- AC105339
- BLOC1S6 (biogenesis of lysosomal organelles complex 1 subunit 6)
- ATP1A4 (ATPase Na+/K+ transporting subunit alpha 4)
- CSPG4P12 (chondroitin sulfate proteoglycan 4 pseudogene 12)
- SULT1C4 (sulfotransferase family 1C member 4)
- ZNF445 (zinc finger protein 445)
- ZBTB8B (zinc finger and BTB domain containing 8B)
- ZNF383 (zinc finger protein 383)
- ZNF157 (zinc finger protein 157)
- HERC2P8 (HERC2 pseudogene 8)
- FAM228B (family with sequence similarity 228 member B)
- ZNF99 (zinc finger protein 99)
- KLHL33 (kelch like family member 33)
- SLC35E3 (solute carrier family 35 member E3)
- ZNF665 (zinc finger protein 665)
- ZNF713 (zinc finger protein 713)
- SCN11A (sodium voltage-gated channel alpha subunit 11)
- FAM227A (family with sequence similarity 227 member A)
- XKR4 (XK related 4)
- MIPOL1 (mirror-image polydactyly 1)
- CYP3A43 (cytochrome P450 family 3 subfamily A member 43)
- PRKN (parkin RBR E3 ubiquitin protein ligase)
- SENP7 (SUMO specific peptidase 7)
- ZNF154 (zinc finger protein 154)
- CIBAR1P2 (CIBAR1 pseudogene 2)
- NKTR (natural killer cell triggering receptor)
- TRIM73 (tripartite motif containing 73)
- ZNF844 (zinc finger protein 844)
- ORC4 (origin recognition complex subunit 4)
- OR4A14P (olfactory receptor family 4 subfamily A member 14 pseudogene)
- DDX25 (DEAD-box helicase 25)
- FAM221A (family with sequence similarity 221 member A)
- VWA5B1 (von Willebrand factor A domain containing 5B1)
- RPAP2 (RNA polymerase II associated protein 2)
- SSTR2 (somatostatin receptor 2)
- CYSLTR1 (cysteinyl leukotriene receptor 1)
- MGAT4C (MGAT4 family member C)
